# P7.pa

Organism: Caenorhabditis elegans
Source: WormBase anatomy annotations

cell, anterior descendent of P7.p

Genes expressed here (39):
- alx-1 (Apoptosis-linked gene 2-interacting protein X 1): WBPaper00026869
- cdf-1 (Cation diffusion facilitator family protein 1;Zinc transporter 1): WBPaper00005255
- ceh-20 (Homeobox protein ceh-20): WBPaper00028766
- cki-2 (Cyclin-dependent kinase inhibitor domain-containing protein): WBPaper00034720
- cwn-2 (Protein Wnt-2): WBPaper00028436
- dab-1 (PID domain-containing protein): WBPaper00006219
- daf-12 (Nuclear hormone receptor HR3;Nuclear hormone receptor family member daf-12): WBPaper00004181
- ddb-1 (DNA damage-binding protein 1): WBPaper00028868
- dep-1 (Receptor-type tyrosine-protein phosphatase dep-1): WBPaper00025197
- dre-1 (F-box domain-containing protein;F-box protein dre-1): WBPaper00029151
- ect-2 (Protein ECT2): WBPaper00026774
- egl-17 (uncharacterized protein): WBPaper00003045
- egl-18 (Putative transcription factor egl-18): WBPaper00005609; WBPaper00006429
- eor-1 (C2H2-type domain-containing protein;Zinc finger protein): WBPaper00005344
- eor-2 (EOR-2): WBPaper00005344
- eps-8 (SAM domain-containing protein;SH3 domain-containing protein): WBPaper00027626
- gon-4 (GON-4-like protein): uncertain, WBPaper00004450
- let-765 (Protein strawberry notch homolog): WBPaper00036029
- lin-11 (Protein lin-11): WBPaper00005954
- lin-12 (lin-12/Notch intracellular domain): WBPaper00003203; WBPaper00002277
- lin-25 (Protein lin-25): WBPaper00003330
- lin-36 (Protein lin-36): WBPaper00003632
- lst-5 (C2H2-type domain-containing protein): WBPaper00050572
- mab-5 (Homeobox protein mab-5): WBPaper00001798
- mir-61 (ncRNA): WBPaper00026909; WBPaper00032927
- mir-84 (ncRNA): WBPaper00025025
- mom-2 (Protein mom-2): WBPaper00028436
- nlp-26 (Neuropeptide-Like Protein): WBPaper00059670
- pig-1 (Maternal embryonic leucine zipper kinase): uncertain, WBPaper00027680
- plx-1 (Sema domain-containing protein): WBPaper00005257; WBPaper00025240
- pop-1 (Protein pop-1): WBPaper00024693
- pry-1 (Axin-like protein pry-1): uncertain, WBPaper00005278
- sel-2 (Putative neurobeachin homolog): WBPaper00028987 | uncertain, WBPaper00005281
- sel-8 (Protein lag-3): uncertain, WBPaper00004207
- smp-1 (Sema domain-containing protein;Semaphorin-1A): WBPaper00025240
- sur-2 (Mediator of RNA polymerase II transcription subunit 23): WBPaper00002286
- sys-1 (Beta-catenin homolog sys-1): WBPaper00032129
- vang-1 (Vang-like protein): WBPaper00032129
- vav-1 (Protein vav;Protein vav-1): WBPaper00026909

Identifier: WBbt:0006983
Parent terms: is a post-embryonic cell
